GO term: positive regulation of cellular response to hypoxia
Species: Schizosaccharomyces pombe
Database: Gene Ontology annotations
Description: Any process that activates or increases the frequency, rate or extent of cellular response to hypoxia.
Identifier: GO:1900039
Synonyms: activation of cellular response to hypoxic stress; activation of cellular response to lowered oxygen tension; positive regulation of cellular response to hypoxic stress; positive regulation of cellular response to lowered oxygen tension; up regulation of cellular response to hypoxic stress; up regulation of cellular response to lowered oxygen tension
Parent terms: is a positive regulation of cellular process; is a positive regulation of response to stimulus; is a regulation of cellular response to hypoxia
Regulates: positively regulates cellular response to hypoxia
Aspect: biological process
Evidence codes: IMP mutant phenotype

Genes annotated directly (2):
- cdc48 (AAA family ATPase CDC48): involved in, IMP PMID:22086920
- dsc5 (UBA/UAS domain-containing protein): involved in, IMP PMID:22086920
